Disease: Distal Myopathy 6
Species: Rattus norvegicus
Database: Rat Genome Database disease ontology annotations
Identifier: DOID:9004033
Synonyms: adult onset distal myopathy 6; autosomal dominant adult-onset distal myopathy 6; MPD6
Parent terms: is a distal myopathy
Evidence codes: ISO sequence orthology

Genes annotated directly (1):
- Actn2 (actinin alpha 2): ISO from OMIM; ISO from ClinVar PMID:14567970
